Organism: Homo sapiens
Source: ChEA3, ReMap ChIP-seq library
Content: genes near the strongest ChIP-seq peaks of the factor, merged over experiments

Putative targets (1448):
ZNF217, RNU7-14P, RNU6-450P, JUNB, MIR5684, PRDX2, MIR21, MIR3616, RNU6-563P, RNU6-497P, RNASEH2A, RIPOR3, TBX2, TBX2-AS1, LINC02875, PLEC, NCOA3, MT-TG, MT-ND3, MT-CO3, MT-ATP6, MT-ATP8, MT-TK, MT-TR, MT-ND4L,
MT-CO2, MT-TD, MT-TS1, MT-ND4, PARD6B, MT-CO1, MT-TY, MT-TC, MT-TN, MT-TA, MT-TW, MT-ND2, MT-TM, MT-TQ, MT-TI, MT-ND1, MT-TL1, MT-TH, MT-TS2, MT-TL2, MT-ND5, ZMYND8, BCAS4, MT-RNR2, MT-TV,
GRINA, MT-ND6, MT-TE, MT-CYB, MT-RNR1, MT-TF, MT-TT, MT-TP, CRIP1, CRIP2, TEDC1, N4BP3, EFNA1, LINC01754, MIR661, PIEZO1, SERTAD1, MIR6875, SRRT, TRIP6, PTK6, SLC50A1, PIM3, KRT19, FASTK,
SLC33A2, MIR6821, KRT15, SEMA4C, TMUB1, SERTAD3, RMND5B, DPM3, GPT, ANKRD39, IL24, ANKRD23, AGAP3, ERLNC1, CDK5, SLC4A2, BICDL2, SPATC1, ALDOA, HCFC1R1, THOC6, PRRT2, PARP10, IL20, SRMS,
PRX, RECQL4, TLCD3B, ZNF771, CLDN6, LRRC14, MAZ, UFSP1, HES1, MIR6510, FNDC11, PKMYT1, PAGR1, RN7SL215P, CLDN9, TNFRSF12A, SPIRE2, F12, JUP, RNU1-108P, IRF2BPL, CDC25B, CENPB, SLC12A9-AS1, ELF3-AS1,
MIR4505, GRK6, GREP1, FANCA, PAQR4, EFNA3, RNU7-54P, MMP25, ADCY6, FLYWCH2, BCAR1, ZBTB7B, LTBP3, SEPTIN1, PPP4C, RNU6ATAC7P, ATXN7L3, RNU1-52P, SPEF1, LINC01730, CRISPLD2, PFN3, MVP, ELF3, RNVU1-34,
MIR193A, PPDPF, ASIC3, GPR37L1, DNAJB1, ABHD11, MIR639, RNU6-384P, ZNF213-AS1, SNORA80C, MIR6782, MIR4725, KREMEN2, MIR365B, AKT1, KRTCAP2, C19orf33, TRIM46, STMN3, RTEL1, RTKN, RTEL1-TNFRSF6B, BMP7, FOXA1, KRT7,
TTC6, LENEP, TBC1D10C, EFNA4, CNNM3, SCARNA2, PPFIA3, BICDL3P, BLOC1S4, C19orf73, MXD3, ITPRIPL2, MRFAP1L1, ZBTB42, CA4, RHOD, PRSS22, ZNF213, TFAP2C, RN7SL265P, BHLHE40-AS1, ZFPM1, PRR7, TMEM167B, CFAP276,
ELAPOR1, CYB561, FLAD1, MIR5093, ADAM15, RNU6-1238P, PFDN4, FIBP, BHLHE40, SPATA2L, LINC02288, PPP1R16A, CCDC85B, CNNM3-DT, TPRN, MISP3, SSNA1, MIR1199, FKBP2, ANAPC2, PRR7-AS1, TMEM203, NDOR1, LINC00899, PPP1R14B,
ID1, MAST1, SP7, ETNK2, MIR6740, TTC39A-AS1, PAK4, DCST1-AS1, UBTF, LIN7B, LRATD2, LINC00592, DCTPP1, LINC02874, CELSR2, HM13-AS1, CARNS1, GNB2, LINC02166, CRACR2B, FOXH1, MIR1208, LINC00974, SCYL1, GRB7,
INO80B, PNPLA2, INO80B-WBP1, CHCT1, GPR137, LINC01629, RNF224, CDT1, RNF208, S100A1, NUDT8, CYSRT1, MUC1, S100A16, PLCB3, SLC34A3, PCAT1, VEGFB, MIR3193, AP1S1, LRRC24, MIR7111, RTBDN, TUBB4B, HRC,
S100A13, MMP9, ACHE, TUBD1, WBP1, IER2, STX10, MIR4648, CTSW, KIF22, TFF1, RPS6KB1, ADISSP, SSH3, S100A14, HNRNPF, CCDC85C, YIF1B, NANOS3, MIEN1, TEX14, RAD51C, RPL10A, CHTOP, FBXL6,
TBX10, LMAN1L, COASY, ADCK5, TRMT112, PRDX5, ESRRA, NXPH3, CLDN15, PLXNA3, SDC1, HSD17B1, KCNK6, BCAS1, RN7SL472P, MIR4258, TECR, SIVA1, RN7SL356P, MIR320B1, PLCD3, ACBD4, MIR92B, PPP1CA, CATSPERQ,
C19orf67, CNNM4, PPP1R13B-DT, MIR4653, SDC4, PPP1R13B, PI4KB, ESYT2, SLC52A2, TNK2-AS1, GIGYF1, CKS1B, TRPM4, SERPINE1, S100P, ACY3, SHC1, ZBTB7A, PPM1D, TBX6, C8orf82, FIS1, SAMD1, MIR5189, IGSF3,
KRT13, LFNG, SOX13, MIR4728, GRHL2, MOGS, SNORA52, RFX5, SNORD3J, DNAJC4, AP5S1, CACNB3, MIR4756, HILPDA, TAGLN2, CD151, MLX, CATSPERZ, ZFP36L1, ABCC5-AS1, MIR4513, P4HA2, SLC22A4, KLF16, CALML5,
ADAMTSL4, MIR4257, FBXL14, TJAP1, TMEM210, TNK2, LINC02481, KLHDC4, CPLX3, EFEMP2, PRELID1, NACA2, RAB24, TMOD2, LYSMD2, PRR34-AS1, NHERF1, CIMIP2A, MIR3615, SPATA2, BAD, TMUB2, HOXC12, CSAD, ZSWIM1,
ZNF740, MIRLET7BHG, NACC2, RNU6-758P, LINC00963, RHOF, ZNF48, MIR6858, ASB16-AS1, MIR4492, MAFK, ZNRD2-DT, ZNRD2, DCST1, DCST2, STPG3, LRRC26, PRR34, ANKRD13D, MMP25-AS1, TMEM205, RAB3D, MIR3127, EDF1, PLPPR2,
LINC01089, CXXC5, MIR1204, UPK2, ODC1, VPS9D1-AS1, PCOLCE-AS1, RIPOR1, ERF, SETD1B, OVOL1, PIDD1, RPS6KB2, STPG3-AS1, BCL9L, MIR3621, CCDC159, RPLP2, VEGFA, PVT1, VGF, PCOLCE, OVOL1-AS1, TJP3, PRR14,
CATSPERG, INF2, KRT18, ZNF205, CCDC88B, RNU6-1113P, CDK10, KRT7-AS, MAPKAPK3, RHOC, FAM50A, FOSL1, ZNF444, U2AF1L4, IGFLR1, PSENEN, SIAH2-AS1, C1orf56, MIR7155, GSK3A, KCNK4, SIAH2, CXXC5-AS1, PWWP2B, NELFB,
KRT8, RN7SL473P, MPI, CISH, MIR181C, RHBDF1, FBRS, MIR181D, MIR939, PALM3, ZSWIM3, EID2, ACOT8, SNORA80B, LRCH4, STX1A, MPG, MIR6775, TRPT1, FAM89B, WDR54, LINC01978, PSMB10, ABALON, MIR4669,
C2orf81, H2AX, FOS, BSG, TMEM129, NUDT22, TACC3, ATP2A3, CIC, CTRL, MAMDC4, TFF2, CDHR2, DOK7, FBXO24, MIR6784, LTBP4, TMEM250, ZNF787, C12orf57, RNU7-1, BLVRB, MYL12B, LCAT, LIN37,
PPM1N, UNC45A, HDAC5, AP5B1, ACSS1, ABHD16B, PSRC1, RN7SL600P, ARPC1B, ATP9A, CARD19, MIR6827, TAF13, ERCC1, VESTAR, PHPT1, SPTBN4, MIR4688, PTPN6, SPATA25, PPP1R35, KMT2B, ESRP1, MIR1234, SLC34A1,
TPD52L2, IL40, MIR6849, SLBP, C2CD2L, SCARB1, SCN1B, BCL2L1, MDK, KRT86, CCDC9, MIR4701, MIR589, MTA1, NHP2, SCRT1, CTSA, TNFRSF1A, TMC6, TLCD1, NAGLU, MAN2A2, TRAF4, YPEL3, RPS6KB2-AS1,
P3H4, RAD9A, MALAT1, LAGE3, C20orf181, BNIPL, FKBP10, MIR33B, MIR6777, HEXIM1, ITGB4, RN7SL391P, ADSS1, CSK, HSPB1, NEURL2, METRN, FBXL18, EID2B, ABCC5, RNU6-131P, LINC02038, GDI1, POLR1C, KIFC2,
MRPL53, TMC8, RN7SL684P, RN7SL688P, TOP1, CYBA, DIDO1, GID8, PADI3, COL9A3, NINJ1, HOXC11, PIGX, MIR301B, ANTKMT, SLC12A5, NRROS, MIR130B, SYNJ2, ZFTRAF1, TUBB3, MCOLN1, LINC00885, MOSPD3, RNF114,
PRSS8, RTN2, GRAMD1A, MIR4710, ITGB7, ZNF526, PLOD3, DEDD2, RNU2-52P, SYT5, HMBS, GET4, CARINH, CPSF1, SLC12A5-AS1, MLLT11, NEK8, CEP15, SYT12, PTPRCAP, MIR4530, CFL1, TMEM170A, LRRC73, SNORA11B,
ATP6AP1, ZNHIT1, HOTAIR, RN7SL499P, GNA13, ANKRD2, RNF44, EHBP1L1, NAT9, ATN1, INTS15, LINC01975, BEST2, MIR23A, FITM1, SLC38A12, HM13, FANCE, SLC16A5, MC1R, HOXC13-AS, REXO1, CDC42BPG, SNX27, MIR27A,
TRAM2, IL32, TRAM2-AS1, UNC5A, HDDC3, FOSB, MIR24-2, ZFP36, NRL, TEX22, ZNF764, PLEKHG2, RARG, SYS1, ARL8A, XBP1, DPAGT1, MIR6822, MIR6829, OGFR-AS1, AAAS, CHRM4, SLCO4A1, NBPF1, ACP2,
MYB, NR1H3, KAT8, OGFR, SNORD4B, ZNF335, TM7SF2, METTL27, HAGHL, CCDC78, DCAF11, SWSAP1, SNORD42A, SP1, SDF2L1, B9D2, ATOSA, HOXC13, PRLR, CABLES1, DNAAF3, ZNF785, ZNF688, UBL4A, TEAD3,
EHD1, AJM1, SNORD68, SYS1-DBNDD2, PSME1, MIR339, JADE2, RET, SCAMP2, KXD1, CLCF1, LAMTOR4, RHOB, SHKBP1, ZNF358, SPACDR, UBA52, HROB, LINC01999, RPL13, SNORD4A, LINC01843, RNU7-92P, APRT, SEPHS2,
RARA, FIMP1, PITPNM2-AS1, DOC2A, TBX4, CORO1B, MAP3K2, PIP5K1C, DNASE1L1, CALM1, ZNHIT2, KLC2, MUS81, TAFAZZIN, IDUA, ARRB2, DGKQ, SP3, DPM2, FAM219B, AMOTL2, MIR4658, PIP5KL1, TMEM134, THEM6,
MYL12A, MIR6794, SLC39A4, STKLD1, PSD4, SURF4, RN7SL541P, NAT16, IL17C, PPM1J, MIR3178, TRAPPC14, HAAO, MYL11, GDPGP1, MIDEAS, SH2B2, CCND1, P2RY2, SEC14L5, PPP1R15B, PSMC3IP, CEMP1, CIB1, LINC01063,
ADAMTSL4-AS1, DAND5, SAP25, TNS3, RNF223, MIR612, MBTPS1, SLC26A1, SNORD42B, DGAT1, NFATC2IP, NQO2, LINC01011, NDUFV1, BMF-AS1, ABCB8, BUD31, LINC01979, IER5, PIGZ, RNA5SP101, NDUFV1-DT, PDAP1, MIR4686, LMAN2L,
CERNA1, MBOAT1, ZNF469, SYNJ2-IT1, MVD, TBC1D10B, MRPL49, SNAI3-AS1, FGFR4, CSRNP1, BCAT2, RN7SL359P, DPEP2, TH, ZNF276, FAU, FAM174B, RPL23A, UMODL1-AS1, DDB2, LINC00311, POP7, PELP1, P2RX4, AP2S1,
MYB-AS1, GADD45GIP1, VPS28, BMP7-AS1, POLR2L, CUX1, LINC02870, MRGBP, BCKDK, SRGAP1, MIR192, TNNI3, NEMP1, WDR90, MIDN, MCFD2, LINC02908, IL17REL, CIRBP, RNU1-125P, RAB34, VPS9D1, AIP, LMNA, HAUS1,
ATP5F1A, ZNF629, MIR194-2, ABCA2, TSPAN4, AMDHD2, LMAN2, DRAIC, VASP, RALB, DLX4, RNU6-993P, MIR4284, MIR6882, TGFB1, ACSF3, LINC02298, RIPK4, NAB2, HSP90AB1, HGD, PYGO2, SLC29A1, OSGIN1, RPP25,
SLC12A4, ENTPD2, TBX1, SCAMP5, EMC9, POLR3K, WEE1, SLC19A1, RUNDC3A-AS1, MEX3A, SGCA, FUT7, MBLAC1, ZDHHC4, TTC39A, VDAC1, SNORA70, TRMT44, MIR4285, MIR6893, RNU6-884P, ZG16, BABAM1, FBXL16, ATG9B,
INTS1, ZC3H10, ESYT1, ZNF487, VPS11, ARMC7, EPHB4, TONSL-AS1, ABCD1, TONSL, MIR4638, RAB1B, TRIM41, NPDC1, HSPB6, BCAP31, ULK3, PROSER3, SNRNP25, TTC31, FXYD4, CABP4, ACOX3, GPR152, SYNGR2,
ADIPOR1, RPL41, UNKL, PTOV1-AS2, ZBTB46, MRPL34, RABEP2, MIR4309, IGSF9, MTA2, MIR7703, PTPRH, PDPK1, NRBP1, NHERF2, TSPAN14, EPOR, CCDC142, PNPLA6, SLC25A29, MIR194-2HG, TBC1D17, LINC02868, ZCWPW1, TMEM185B,
SLC12A9, RNU6-927P, SLC10A3, TRAF2, RABEP1, RGS14, SLC25A39, RNU6-456P, TGIF2-RAB5IF, FLYWCH1, CAPN11, ASCL4, EXOC3L1, TAF6, MEPCE, E2F4, ABHD17A, ROM1, PRSS36, EML3, TSPAN15, CTDNEP1, EPB41L4B, WNT7B, ZBTB32,
CNPY4, USHBP1, ANKLE1, PLEKHF2, RNU6-1191P, CTCF, PDLIM5, MIR6737, PPL, CACFD1, GATAD2A, PROC, TGIF2, ATP6V0C, NSMF, CLMB, DLGAP4-AS1, RHPN1, RNU1-103P, RTN4RL1, MATCAP1, ACTL6B, TNNT1, SLC1A5, ELP5,
NCAPH2, ZNF689, COL2A1, SPATA20, PNKP, LMBR1, FHIP2B, ENO2, HOOK2, ZC3H18, EEIG1, PACSIN3, LMF2, STK11, MIR345, AKT1S1, MADD, RHPN1-AS1, RAD23A, MIR4429, UBE2I, EPN3, MIR762HG, RNU6-1313P, MIR4519,
LPIN3, CD19, DLX3, S100A12, BRWD1, ENTPD8, STUB1, PRDM4, RUNDC3A, ANKRD33B, CYB5R1, FLII, UQCR10, SLC6A6, MIR7114, RHOT2, RNF31, JMJD8, MIR9-3, PPP1R12B, HEXIM2, DUS2, RAB40C, LINC02280, BRAT1,
MIR6752, CRTC2, VIL1, MIEF2, TMEM91, UQCC4, YIPF3, RN7SL219P, LINC01762, SDHAF1, ST6GALNAC4, ZSCAN10, EEF1AKMT4-ECE2, RABEPK, TTC7B, SLC17A9, TRPM7, ZNF517, SLC2A6, ALG3, RHBDL1, TSKU, LINC02205, ZMAT5, RNA5SP84,
RN7SL800P, GAS2L1, TAFA3, SRPK2, RDH5, GPR132, TUFM, SYNE4, PSME2, DNAJC5B, CPNE7, SH2B1, NKPD1, BCDIN3D, S100A9, MYMX, STARD10, DPEP3, MIR3972, MED11, BFSP2-AS1, ARAP1, DKKL1, LEO1, MIR6088,
DPH1, PRPH, ASB16, TFRC, CBX2, MCRIP2, MCL1, REN, FRAT1, IL6R, IRF1, SNORA48, SPTBN2, ARPIN, ARPIN-AP3S2, RNA5SP200, UBE2T, RN7SKP289, TEAD2, ELMO3, CD63, DYNC2I2, MIR9-3HG, IL6R-AS1, MIR26B,
NPW, FKBP8, ZNF598, METTL26, SLC25A22, MIR4749, CHST6, PHLDA3, MIR6515, RN7SL354P, CIAO3, HOGA1, CENPA, RNU7-111P, SLC35F6, SNORD10, ANKRD9, REX1BD, EIF4A1, SERPINB6, MIR4721, JPH2, COX5A, RNU6-453P, YBX2,
MUC5B, G6PD, ECE1, GLTPD2, SNORA67, CIRBP-AS1, CDC42SE1, CBX8, TYSND1, PPIL2, PPP1R9B, RGS9, MIR1470, WIZ, JPT2, WNT2B, PLCG1-AS1, PA2G4, CALR, RNU6-446P, SPRED2, NRCAM, GABPB2, MIR6751, SREBF1,
LINC02323, CD68, AP3S2, SLURP1, LINC00887, ZYX, FGFRL1, KCMF1, UNC119, SEMA3C, RPLP1, SAE1, MEF2D, FOXQ1, LINC02354, ECHS1, ITGA7, BLOC1S1, CREB3L4, SSBP4, MNX1, COMTD1, NR4A1, MNX1-AS1, DENND4B,
ZC3H4, DPEP2NB, FUS, DLK2, RAB8A, PABPC1, PLCG1, PSMB6, LY6K, SBNO2, GABARAP, PHF23, DVL2, ONECUT1, SELENBP1, IKBKG, RANBP9, RPL8, MARCHF10, MIR6892, TUT1, HPN, PRR19, MLXIP, KEAP1,
MPDU1, TRIM56, PANO1, GADD45G, TRIM7, AGPAT2, MIR4783, SMAD7, CATSPERH, MIR4517, RNU6-1311P, BBC3, VPS51, RPS6KA4, GASAL1, LINC00111, MIR6850, ATP5F1D, GAMT, HYOU1, SLC39A1, OVCA2, CLDN7, MIR6745, MCM4,
PRKDC, MHENCR, TOP6BL, MIR3944, MIR151B, HGFAC, MIR4479, ETFA, SPDEF, QSOX1, MIR548S, DAZAP1, ITGB2-AS1, ZNF395, HSDL1, MIR4724, CYP46A1, DNASE2, MIR342, ADAP1, BRWD1-AS1, DNAAF1, DSP, NDUFB7, PRUNE1,
SLC2A4, MINDY1, SLC25A25, AXIN1, RNY4P37, NAIF1, TFAP4, NECAB2, PREX1, GMEB2, RNU6-359P, LINC02139, SLC61A1, WDR24, LLGL2, TMEM184A, RN7SL563P, TRIM28, MIR328, IMPDH1, SLC48A1, LINC01962, GPR146, CLDN3, NIBAN2,
ANKRD27, IER5L, OSER1, DEF8, NEAT1, RN7SL525P, C8orf58, EPCAM, SEC24A, PRKCD, SLC49A3, ZHX3, PKP3, GRK2, OSER1-DT, IL12RB1, CNIH2, KLF11, CNP, S100A8, JRK, EDC4, FCMR, PTMA, HDAC7,
IL17RC, ATG16L2, ZSWIM6, TLN1, CREB3, RNF181, RN7SL549P, PTOV1-AS1, CST6, USP39, SV2A, VMO1, MIR6853, PRKAG2-AS1, SF3B4, PLEKHG6, SAR1B, PRKAG2, RGS9BP, NACC1, MIR4292, NHLRC4, RN7SL750P, PIGQ, IQCE,
LINC01270, RNU6-416P, SNORD95, LINC01686, TMEM121, LRRC25, PELATON, B3GAT3, NUDT19, TMEM150A, CD22, DEGS2, FOXO6, HNRNPL, FBXW9, LRFN4, EIF1AD, ARK2N, SNAI1, SPACA6-AS1, BANF1, MIR4520-1, SAPCD2, SPACA6, LIX1L,
MIR125A, MIR3189, LTBR, RASSF1-AS1, NFKB2, SNORD96A, KLF1, MIRLET7E, ALKBH6, ARFGAP2, MIR99B, LYPD3, MNX1-AS2, RNU6-882P, RACK1, MIR6750, LINC01694, NXPH1, SGPL1, GZMM, ZNF853, CCDC116, ALG12, SOCS3, HYAL3,
NAA80, PLEKHH3, CDC20, DMWD, MAST3, HOXC10, RPL26, PDZD7, ANKRD34A, HIPK1-AS1, HIPK1, CYP24A1, SFXN3, RPL13A, PAFAH1B3, POLR3GL, CFAP119, TFR2, STC2, RNU2-19P, SLC25A45, MIR324, PDE8A

Transcription factor: TFAP2A (transcription factor AP-2 alpha)
